Pfam Domains 2019
Organism: Homo sapiens
Source: Enrichr
Each entry lists genes whose proteins contain a domain or belong to a family.

tRNA-synt 2b: SARS2, TARS3, SARS1, PARS2, TARS1, EPRS1, GARS1, TARS2
tRNA SAD: TARS3, AARS2, AARSD1, TARS1, TARS2, AARS1
CBFD NFYB HMF: CHRAC1, DR1, NFYB, NFYC, POLE3, POLE4, DRAP1
zf-Di19: RNF114, ZEB1, RNF125, RNF138, ZEB2, RNF166, KCMF1
MIB HERC2: HECTD1, HERC2, HERC2P3, MIB1, MIB2
ING: ING5, ING3, ING4, ING1, ING2
SLED: SCML2, SCMH1, SFMBT1, SFMBT2, SCML4
Tudor 2: KDM4A, KDM4B, PHF20L1, KDM4C, MTF2, PHF1, PHF19
MHC I 3: PROCR, CD1E, CD1D, CD1C, CD1B, CD1A
ANATO: C4B, C5, FBLN2, C4B_2, C4A, C3
WASH WAHD: WASH6P, WASH4P, WASH3P, WASH2P, WASHC1
Helicase C 2: BRIP1, DDX11L8, ERCC2, DDX12P, DDX11, RTEL1
RRM 8: PTBP1, PTBP2, HNRNPL, PTBP3, HNRNPLL
cobW: ZNG1F, ZNG1E, ZNG1C, ZNG1B, ZNG1A
AWS: NSD1, NSD2, NSD3, ASH1L, SETD2
Cullin Nedd8: CUL4B, CUL4A, CUL5, CUL3, CUL2, CUL1
zf-FCS: ZMYM1, ZMYM2, ZMYM3, ZMYM4, ZMYM5, ZMYM6
TFR dimer: FOLH1, TFRC, FOLH1B, NAALAD2, NAALADL1
zf-MYST: KAT5, KAT6B, KAT6A, KAT8, KAT7
ILEI: CEMIP, FAM3A, FAM3C, FAM3B, CEMIP2, FAM3D, POMGNT1
